Gene list: increased satellite cell number
Species: Mus musculus (genes given as human orthologs)
Database: Harmonizome dataset MPO Gene-Phenotype Associations
Description: greater number of unfused cells in muscle that play a role in muscle regeneration (Mammalian Phenotype Ontology, MP_0000730)
Link: http://www.informatics.jax.org/searches/Phat.cgi?id=MP:0000730
Set type: phenotype
Association: gene-phenotype associations from phenotyping studies of knockout mice
Measurement: association by various assays depending on phenotype

Genes (8):
MYOD1, SOX15, FGF6, TRIM32, GJD4, DUSP6, CAV2, DMD
